Organism: Xenopus tropicalis
Source: Gene Ontology annotations
Aspect: biological process
Evidence codes: IBA biological aspect of ancestor; IEA electronic annotation

Genes annotated directly (2):
- lama5 (laminin subunit alpha 5): acts upstream of or within, IEA
- hspg2 (heparan sulfate proteoglycan 2): acts upstream of or within, IEA

Genes annotated directly: involved in, IBA (28):
- sox9 (SRY-box 9)
- krt15 (keratin 15, gene 1)
- greb1l (GREB1 like retinoic acid receptor coactivator)
- krt12.5 (keratin 12, gene 5)
- LOC105945215 (keratin, type I cytoskeletal 15)
- krt12.2 (keratin 12, gene 2)
- krt20 (keratin 20)
- krt54 (keratin 54)
- krt17 (keratin 17)
- krt9.2 (keratin 9, gene 2)
- krt34 (keratin 34)
- krt57 (keratin 57)
- krt56 (keratin 56)
- sox8 (SRY-box 8)
- krt12 (keratin 12, gene 1)
- krt24 (keratin 24)
- krt70 (keratin 70)
- sox10 (SRY-box 10)
- krt50 (keratin 50)
- krt53 (keratin 53)
- LOC116407951 (keratin-3, type I cytoskeletal 51 kDa-like)
- krt55 (keratin 55)
- krt23 (keratin 23)
- krt12.4 (Keratin 12, gene 4)
- krt12.3 (keratin 12, gene 3)
- dag1 (dystroglycan 1)
- krt15.2 (keratin 15, type I gene 2)
- krt9 (keratin 9, gene 1)

Further genes annotated to more specific terms (45):
LOC100494953, irx1, btbd7, celsr2, pnhd, phactr4, arhgap24, dvl2, fuz, setdb2, vangl2, flrt3, fzd7, intu, fat4, acbd6, nphp3, myo9a, LOC108648942, hey1, LOC101731483, cdk2ap2, nphp1, cemip2, rhoa.2,
tbx18, pals1, fzd6, slc39a12, rhoa, grhl2, tcf21, bmp4, sall1, rhoc, nodal1, fzd8, kif26b, ccdc40, prickle1, vasp, rfx2, ctnnd1, wt1, foxn4

GO term: morphogenesis of an epithelium
The process in which the anatomical structures of epithelia are generated and organized. An epithelium consists of closely packed cells arranged in one or more layers, that covers the outer surfaces of the body or lines any internal cavity or tube.
Identifier: GO:0002009
Synonyms: epithelium morphogenesis
Parent terms: is a tissue morphogenesis; part of epithelium development
Child terms with annotated genes: morphogenesis of a polarized epithelium (10); morphogenesis of an epithelial sheet (7); morphogenesis of embryonic epithelium (16); convergent extension (5); epithelial tube morphogenesis (26); morphogenesis of an epithelial fold (3); morphogenesis of a branching epithelium (2); renal vesicle morphogenesis (2); nephron epithelium morphogenesis (6)
